Organism: Drosophila melanogaster
Source: FlyEnrichr library GO Biological Process GeneRIF
Set type: genes linked to the term through PubMed papers that mention both

Genes (10):
- 192347
- DAAM (Dishevelled Associated Activator of Morphogenesis)
- Marf (Mitochondrial assembly regulatory factor)
- Mmp1 (Matrix metalloproteinase 1)
- Mmp2 (Matrix metalloproteinase 2)
- org-1 (optomotor-blind-related-gene-1)
- park (parkin)
- Raf (Raf oncogene)
- sqh (spaghetti squash)
- tup (tailup)

Gene set: heart process (GO:0003015)
